decreased anterior commissure size
Mus musculus (genes given as human orthologs), Harmonizome dataset MPO Gene-Phenotype Associations

reduced size of a round bundle of nerve fibers that crosses the midline of the brain near the anterior limit of the third ventricle (Mammalian Phenotype Ontology, MP_0008226)

Link: http://www.informatics.jax.org/searches/Phat.cgi?id=MP:0008226
Set type: phenotype
Association: gene-phenotype associations from phenotyping studies of knockout mice
Measurement: association by various assays depending on phenotype

Genes (8):
- APP (amyloid beta precursor protein)
- ARHGAP5 (Rho GTPase activating protein 5)
- CABLES1 (Cdk5 and Abl enzyme substrate 1)
- DRAXIN (dorsal inhibitory axon guidance protein)
- EMX2 (empty spiracles homeobox 2)
- ITSN1 (intersectin 1)
- NR2E1 (nuclear receptor subfamily 2 group E member 1)
- PLXNA4 (plexin A4)
